Organism: Homo sapiens
Source: miEAA, GO Annotations indirect mature

microRNAs (49):
- hsa-miR-106a-5p
- hsa-miR-106b-5p
- hsa-miR-1234-3p
- hsa-miR-128-3p
- hsa-miR-1292-3p
- hsa-miR-130b-3p
- hsa-miR-148a-3p
- hsa-miR-150-5p
- hsa-miR-17-5p
- hsa-miR-186-3p
- hsa-miR-1976
- hsa-miR-20a-5p
- hsa-miR-20b-5p
- hsa-miR-26b-5p
- hsa-miR-27a-3p
- hsa-miR-302a-3p
- hsa-miR-302b-3p
- hsa-miR-302c-3p
- hsa-miR-302d-3p
- hsa-miR-302e
- hsa-miR-372-3p
- hsa-miR-373-3p
- hsa-miR-425-5p
- hsa-miR-4279
- hsa-miR-4707-3p
- hsa-miR-4722-3p
- hsa-miR-4731-5p
- hsa-miR-5089-5p
- hsa-miR-512-3p
- hsa-miR-519d-3p
- hsa-miR-520a-3p
- hsa-miR-520b-3p
- hsa-miR-520c-3p
- hsa-miR-520d-3p
- hsa-miR-520e-3p
- hsa-miR-520g-3p
- hsa-miR-520h
- hsa-miR-526b-3p
- hsa-miR-5589-5p
- hsa-miR-619-5p
- hsa-miR-6506-5p
- hsa-miR-6727-3p
- hsa-miR-6747-3p
- hsa-miR-6778-3p
- hsa-miR-6807-5p
- hsa-miR-6819-3p
- hsa-miR-6877-3p
- hsa-miR-7107-5p
- hsa-miR-93-5p

microRNA set: GTPase activator complex (GO:1902773)
